Organism: Rattus norvegicus
Source: Rat Genome Database disease ontology annotations
Evidence codes: ISO sequence orthology

Genes annotated directly (1):
- Trim32 (tripartite motif-containing 32): ISO from CTD; ISO from OMIM

Disease: Bardet-Biedl syndrome 11
A Bardet-Biedl syndrome that has material basis in mutation in the TRIM32 gene on chromosome 9q33.
Identifier: DOID:0110133
Synonyms: BBS11
Parent terms: is a Bardet-Biedl syndrome
